21169407-TableS2
Homo sapiens, Harmonizome dataset GeneSigDB Published Gene Signatures

Study: PMID:21169407
Link: http://genesigdb.org/genesigdb/signaturedetail.jsp?signatureId=21169407-TableS2
Set type: PubMedID
Association: gene-PubMedID associations by PubMedID of publication reporting gene signature
Measurement: association by data aggregation

Genes (85):
AASS, ABHD17B, ACAA2, ALDH3B1, AMT, AP1M2, ARFGEF1, ATP6V0E1, ATP6V1D, BMPR1A, CCNB1IP1, CDO1, CELF1, CLN5, CNTNAP2, COBL, CRABP1, CRIM1, CRIPTO3, CRKL, CTSV, CXADR, CYP26A1, DAPK1, DCP2,
DNMT3B, EPCAM, ESRP1, FGFR2, FKBP1B, FRAT2, FZD5, GCH1, GLDC, GPM6B, H3-3A, HEY2, HFE, HSD17B4, IDO1, JARID2, KIF5C, LCK, LEFTY2, LIN28A, LPP, MAP7, MBD2, MRS2, MSH6,
MYCN, NANOG, NUP210, OVOL2, PELI1, PHC1, PIPOX, PODXL, POU5F1B, POU5F1P3, PPM1E, PPP1R16B, PRNP, PSIP1, RAB25, RABGAP1L, RND2, RNF44, RNMT, RXYLT1, SALL2, SCNN1A, SEMG1, SEPHS1, SMPDL3B,
SOX2, SP140L, TERF1, TNNI3, TOX3, TRIM24, TUBB2B, TXNRD1, UGT8, VRTN
